MP_POLAR_CATARACT
Mus musculus, MSigDB 2026.2.Mm, Mammalian Phenotype Ontology

a lens opacity, usually disk-shaped, that is limited to an area in the anterior or posterior pole of the lens capsular region

Exact source: MP:0010258

Members (6):
- Col4a1 (collagen, type IV, alpha 1)
- Col4a2 (collagen, type IV, alpha 2)
- Foxe3 (forkhead box E3)
- Gje1 (gap junction protein, epsilon 1)
- Pax6 (paired box 6)
- Trpm3 (transient receptor potential cation channel, subfamily M, member 3)
